GO0006198 camp catabolic process
Mus musculus, miEAA, miRWalk GO mature

microRNAs (6):
- mmu-miR-7b-5p
- mmu-miR-340-5p
- mmu-miR-297a-5p
- mmu-miR-24-3p
- mmu-miR-301b-3p
- mmu-miR-541-5p
